female pronucleus
Xenopus tropicalis, Gene Ontology annotations

The pronucleus originating from the ovum that is being fertilized.

Identifier: GO:0001939
Parent terms: is a pronucleus
Aspect: cellular component
Evidence codes: IBA biological aspect of ancestor

Genes annotated directly (1):
- stpg4 (sperm-tail PG-rich repeat containing 4): is active in, IBA
